Organism: Schizosaccharomyces pombe
Source: PomBase single-locus phenotype annotations

Genes whose perturbation gives this phenotype (4):
- alp13 (Clr6 histone deacetylase complex, chromodomain subunit Alp13/Eaf3): alp13delta (deletion, Chromatin immunoprecipitation experiment) PMID:27268234
- mrc1 (claspin): mrc1-M755A,F758A,L774A (amino_acid_mutation, Not assayed or wild type, Chromatin immunoprecipitation experiment) PMID:39094570
- set2 (histone lysine H3-K36 methyltransferase Set2): set2delta (deletion, Chromatin immunoprecipitation experiment) PMID:27268234
- mcm2 (MCM DNA helicase complex subunit Mcm2): mcm2-3A (amino_acid_mutation, Not assayed or wild type, Chromatin immunoprecipitation experiment) PMID:39094570

Further genes annotated to more specific terms (7):
clr4 snf5 snf59 leo1 clr3 pob3 dcr1

Phenotype: abnormal histone exchange
A cellular process phenotype in which histone exchange is abnormal. Histone exchange is replacement, within chromatin, of resident histones or histone subunits with alternative, sometimes variant, histones or subunits.
Identifier: FYPO:0007472
Parent terms: is a abnormal dynamic protein localization pattern
Child terms with annotated genes: increased histone exchange at pericentric heterochromatin (2); decreased histone exchange at silent mating-type cassette during vegetative growth (1); decreased histone exchange at transposable element during vegetative growth {EXACT="decreased histone exchange at transposable element during vegetative growth"} (1); decreased histone exchange at protein coding gene during vegetative growth {EXACT="decreased histone exchange at protein coding gene during vegetative growth"} (1); decreased histone exchange during G0 {EXACT="decreased histone exchange during G0"} (1); increased histone exchange at subtelomeric heterochromatin {EXACT="increased histone exchange at subtelomeric heterochromatin"} (1); increased histone exchange at silent mating-type cassette during vegetative growth (3)
